Organism: Mus musculus
Source: Enrichr library MGI Mammalian Phenotype 2017
Set type: genes associated with a phenotype

Genes (48):
Pglyrp2 Aif1 Kit Tyrobp Mmp9 Ksr1 Cdkn1a Zap70 Plcg2 C3 Ptger4 Ctss Adam8 Bmx Myd88 Cd276 Cfb Pik3cg Fcgr2b Ptgs2 Irf1 Ndst2 Cfp Plau Pik3cd
Dusp2 F2 Alox5ap Tnfsf13 Tpsab1 Gpsm3 Acan Cd44 Ptgs1 Cd1d1 Lta F2rl1 Adamts5 Ltb4r1 Zfp36 Il6 Tlr4 Cxcr2 Rasgrp4 Nfkbib Panx3 Tnf Il1r1

Gene list: MP:0003436 decreased susceptibility to induced arthritis
